lysosome organization
Homo sapiens, Harmonizome dataset GO Biological Process Annotations 2023

A process that is carried out at the cellular level which results in the assembly, arrangement of constituent parts, or disassembly of a lysosome. A lysosome is a cytoplasmic, membrane-bounded organelle that is found in most animal cells and that contains a variety of hydrolases. (Gene Ontology, GO_0007040)

Link: http://amigo.geneontology.org/amigo/term/GO_0007040
Set type: biological process
Association: gene-biological process associations from curated gene annotations
Measurement: association by literature curation

Genes (44):
TMEM165, ACP3, TASL, ACP2, LRRK2, HOOK2, FHIP1B, TFEB, VPS18, CORO1A, CLN5, ABCA1, TMEM106B, VPS33A, CLVS1, TPP1, LYSET, CLVS2, HOOK3, SRPX, GBA1, ZKSCAN3, HPS1, GNPTAB, GRN,
HPS4, HOOK1, GAA, SPG11, TMEM175, TPCN2, ACP4, ARSB, MTOR, SNAPIN, AKTIP, ZFYVE26, ATP10B, MYO7A, CLN3, MBTPS1, PI4KB, NAGPA, LAMTOR1
